LY6H (Homo sapiens): relations recorded in curated interaction databases

LY6H interacts with ADAM9 (BioGRID) [PMID 33961781]; ADAMTS7 (BioGRID) [PMID 33961781]; AGPAT1 (BioGRID) [PMID 33961781]; ALG11 (BioGRID) [PMID 33961781]; ARMC8 (BioGRID) [PMID 33961781]; ARSK (BioGRID) [PMID 33961781]; B3GNT2 (BioGRID) [PMID 33961781]; BCHE (BioGRID) [PMID 33961781]; CERCAM (BioGRID) [PMID 33961781]; CHPF2 (BioGRID) [PMID 33961781]; CHRD (BioGRID) [PMID 33961781]; CHST14 (BioGRID) [PMID 33961781]; CNTNAP3 (BioGRID) [PMID 33961781]; DDX19B (BioGRID) [PMID 33961781]; DVL3 (IntAct/HPRD) [PMID 16169070]; ERO1B (BioGRID) [PMID 33961781]; GALNT18 (BioGRID) [PMID 33961781]; GCNT1 (BioGRID) [PMID 33961781]; GDF11 (BioGRID) [PMID 33961781]; GID4 (BioGRID) [PMID 33961781]; GID8 (BioGRID) [PMID 33961781]; GUSB (BioGRID) [PMID 33961781]; HSPA5 (BioGRID) [PMID 33961781]; IL17RA (BioGRID) [PMID 33961781]; INHBE (BioGRID) [PMID 33961781].
LY6H interacts with INSR (BioGRID) [PMID 33961781]; KRTAP5-9 (IntAct/BioGRID) [PMID 25416956]; LRP11 (BioGRID) [PMID 33961781]; MAEA (BioGRID) [PMID 33961781]; MAN2A2 (BioGRID) [PMID 33961781]; MAPT (IntAct) [PMID 35063084]; METRN (BioGRID) [PMID 33961781]; MGRN1 (BioGRID) [PMID 33961781]; MKLN1 (BioGRID) [PMID 33961781]; NXPH4 (BioGRID) [PMID 33961781]; OLFM2 (BioGRID) [PMID 33961781]; PCSK5 (BioGRID) [PMID 33961781]; PCSK6 (BioGRID) [PMID 33961781]; PLXNA1 (BioGRID) [PMID 33961781]; POGLUT1 (BioGRID) [PMID 33961781]; POGLUT2 (BioGRID) [PMID 33961781]; POMGNT2 (BioGRID) [PMID 33961781]; PPP1R16A (IntAct/HPRD) [PMID 16169070]; PXDN (BioGRID) [PMID 33961781]; RANBP10 (BioGRID) [PMID 33961781]; RMND5A (BioGRID) [PMID 33961781]; SEL1L3 (BioGRID) [PMID 33961781]; SLC44A1 (BioGRID) [PMID 33961781]; SULF1 (BioGRID) [PMID 33961781]; TGFB1 (BioGRID) [PMID 33961781].
LY6H interacts with TGFB2 (BioGRID) [PMID 33961781]; TIMP3 (BioGRID) [PMID 33961781]; TXNDC16 (BioGRID) [PMID 33961781]; UGGT2 (BioGRID) [PMID 33961781]; WDR26 (BioGRID) [PMID 33961781]; WNT5A (BioGRID) [PMID 33961781]; ZNF101 (BioGRID) [PMID 33961781]; ZNF664 (BioGRID) [PMID 33961781]; ZNF696 (BioGRID) [PMID 33961781].